Organism: Rattus norvegicus
Source: Rat Genome Database disease ontology annotations
Evidence codes: ISO sequence orthology

Genes annotated directly (2):
- Rac1 (Rac family small GTPase 1): ISO from OMIM; ISO from ClinVar PMID:25741868
- Rarb (retinoic acid receptor, beta): ISO from ClinVar PMID:14973393

Disease: autosomal dominant intellectual developmental disorder 48
An autosomal dominant intellectual developmental disorder that has material basis in heterozygous mutation in the RAC1 gene on chromosome 7p22.
Identifier: DOID:0080235
Synonyms: autosomal dominant mental retardation 48; INTELLECTUAL DISABILITY, AUTOSOMAL DOMINANT 48; MRD48; RAC1-RELATED CONDITION
Parent terms: is a autosomal dominant intellectual developmental disorder
